Organism: Homo sapiens
Source: ChEA3 tissue library, lymphatic
Content: genes co-expressed with the factor in samples of this tissue

Co-expressed genes (300):
PGS1 GPR27 SLC6A6 SYNE1 VSIR TLN1 NDST1 LRP1 SORL1 CSF3R SBNO2 CRISPLD2 PCDH17 RP11-526I8.2 PFKFB4 RP1-229K20.8 PITPNM3 CEACAM4 MEGF9 TGFBR3 SPATA13 TACC1 NOTCH2 PCNX1 RNF144A
SLC11A1 NOTCH1 PCDH7 NACC2 TNS1 OR5BP1P IL1R2 MESTP1 LRRC25 RP11-676B18.2 ETS2 FPR1 RNF213 RPS12P24 CXCR1 NATD1 DOCK5 ADAM8 NBEAL2 ZZEF1 MEFV ARID5A TMEM140 IGF2R ITGA1
ACSL1 TMTC1 SH3BP2 MTND5P32 OLFML2A SUSD6 LRP10 INSR PDGFRA MTCYBP23 CSF1R RNF149 P2RY6 LMTK1 PLEKHO2 WDR86 NIBAN1 RP11-136F16.2 CTD-3187F8.15 C1QB CD163 ADRA1B EIF4E3 TAFA2 RIN3
NUP58P1 PRR5L PLEKHM1P1 ELL PADI4 ARHGEF40 SLC25A44 RP11-974F13.5 TIMP3 HIPK3 CCDC134 MYH9 RGS18 APOL6 CLEC4D LIMK2 AP5B1 BPIFA3 ATP2B4 IRF1 STAB2 CEBPD IQGAP1 RP11-848G14.5 STAT5B
B3GNT8 MAFB TNS3 IP6K1 NAIP ATP6V1B2 RP11-925D8.3 DAAM2 CDH11 TNRC18 PISD MGAT1 MINDY1 PAG1 RP11-1110J8.1 RAF1 MTCO2P5 RP11-2A1.1 TGOLN2 TREML5P GATA6 CFLAR OR52M2P RP11-648L3.1 TSPAN14
RP11-93M12.1 RP11-759A9.2 SECTM1 MGAM ANKRD30BL DYSF RP11-262H14.5 IKZF4 PIK3AP1 RP11-403I13.10 PREX1 APAF1 HLA-C NLRP12 RP11-108K3.5 ADAMTS2 STIM1 CCNG1P1 ASPA IRF2BPL CTSC SHKBP1 FES NCF2 OR5AO1P
PPBP RARA EMILIN2 STAB1 TCAF2 SAMHD1 ZMIZ1 C2CD2 HLA-E PLXDC2 RBMS1P1 GLUL IL17RA ST20-MTHFS VCAM1 CTB-55P19.1 ABHD5 EPPK1 ITGB2 RTEL1P1 PLXNC1 KLHL21 PLXNB2 LPIN2 RP11-185O21.1
RP11-98J23.1 CYB561D1 IL1RAP CPEB4 RP11-146D12.5 CCN4 RP3-400B16.2 JAK2 CD302 PEAK3 GPR26 RP4-576H24.2 KLHL2 GAS7 DENND1A MAP3K5 TBXAS1 RBM22P3 IL18R1 TBCAP2 STOM RP11-187E13.3 ADGRE3 CTSD NFAM1
AC008984.7 SPTLC3 PKD1P5 SEMA4C IGLV2-33 GLT1D1 LPAR1 OLFM4 IGHD2-15 UBAP1 RNF150 MYO1F AQP7P5 SDR42E1P5 SDK1 MAPK14 AC006014.7 WDFY3 PIK3R4 INSRR EXTL3 HSPA8P16 DOK1 GBP4 LAMC3
RP11-313C15.2 GPR35 ABCF3 IL18RAP C11orf42 CLEC7A SPIC RP11-44N21.2 HRH2 GCLC SDHAP2 GAPDHP40 ITGAM ABCD2 GIMAP6 NLRP6 RP11-77K12.1 STX11 HSP90AA4P RP11-62G11.1 NAMPT RP11-795J1.2 RP3-340B19.5 RP5-979D14.1 KLHL26
ODAPH SLC46A3 THEMIS2 EIF4EP2 ATXN1 AZU1 SEMA3D DLL1 IGHV3OR16-15 SLC31A2 CDH4 NCDN LTB4R2 HDAC4 PIK3R5 VPS26C CEACAM3 AC004945.1 OR5BQ1P NGFR FOLR3 SIGLEC9 SLC40A1 RAD51L3-RFFL TNXA
SYNE2 SPECC1 TNFRSF1A ABCD1P5 FYCO1 WDR37 MAT2A STK10 PDLIM2 ITPK1 FOSL2 SHOC1 FERP1 RP11-712L6.8 GPR141 BATF3 JAK3 APLNR TXNIP NLE1 PRR5-ARHGAP8 RP4-633H17.2 ENO1P3 SUFU MAN1C1

Transcription factor: STAT3 (signal transducer and activator of transcription 3)
